peroxisomal importomer complex
Mus musculus, Gene Ontology annotations

A protein complex responsible for transporting proteins into the peroxisomal matrix. An example of this complex is Pex14 found in S. cerevisae which has 9 core components and 12 transient interaction partners.

Identifier: GO:1990429
Synonyms: peroxisomal import pore; peroxisomal protein import machinery
Parent terms: is a transporter complex
Aspect: cellular component
Evidence codes: IBA biological aspect of ancestor; IEA electronic annotation; ISO sequence orthology

Genes annotated directly (2):
- Pex13 (peroxisomal biogenesis factor 13): part of, IBA; IEA; ISO
- Pex14 (peroxisomal biogenesis factor 14): part of, IBA; IEA; ISO
